# PRR11

Organism: Homo sapiens
Source: Harmonizome dataset Pathway Commons Protein-Protein Interactions
Set type: interacting protein
Association: protein-protein associations from low-throughput or high-throughput protein-protein interaction data
Measurement: association by data aggregation

proline rich 11.  (NCBI Entrez Gene Database, 55771)

Genes (327):
ABCA1, ABCA9, ABCB1, ABRA, ACACA, ACACB, ACTC1, ADAMTS20, ADNP, AGK, AGPAT1, AHNAK, AHNAK2, AIFM2, AJAP1, ALPK3, ANLN, AP4B1, ARFGAP1, ARG1, ARID4B, ARID5B, ATF2, ATM, ATP5F1C,
ATP5PO, ATP6V1D, BAHCC1, BCL6, BICRA, BPTF, BRD10, BRWD1, BUB1, C4A, CACNA1G, CALCOCO2, CALD1, CAVIN3, CBFB, CCM2L, CDC26, CDC42EP1, CDK5RAP2, CDV3, CENPV, CEP170, CEP55, CFAP91, CFL1,
CHAF1B, CKAP4, CLEC11A, CLSTN1, CNOT11, CNOT4, CNTN5, CPSF2, CROCC, CSF1, CSMD2, CTBP1, CTNNB1, CTR9, CYBA, CYP2U1, DACT1, DDX24, DDX47, DDX51, DENND3, DENND6B, DHX58, DIP2B, DIRAS2,
DNAH8, DNAJB12, DPM1, DUSP15, DYNC1LI1, DYNLRB1, E2F1, E2F2, E2F3, E2F4, EHHADH, ELFN1, EP400, EPC1, ERBIN, ERP44, ESR1, ETS2, ETV3, ETV6, EXOSC1, FAF2, FAM117B, FANCM, FASTKD1,
FERMT3, FLNA, FN1, FOSL2, FOXC2, FRMD6, FRMPD4, FZD10, FZR1, GABRR1, GEMIN5, GFPT1, GPR158, GSK3B, GTF3C4, H1-1, H2AC4, H2AZ1, H2BC14, H3-3A, HADHB, HCFC2, HIRA, HK1, HNF4A,
HNRNPC, HOXA10, HOXB5, HSD17B4, HSPB1, IGF2BP2, IL16, IL1B, IMMT, INSM1, ITGAL, JUN, KALRN, KANK2, KARS1, KCNG3, KIAA0319, KIF12, KIF20B, KLF10, KMT2A, LBX2, LCN12, LGALS1, LGALS7B,
LIMS1, LOX, LRP1B, LUZP1, MAGEB10, MAGI1, MAP1A, MAP3K1, MAP3K5, MAP3K7, MAP7D1, MAST4, MATN4, MAX, MBD2, MCF2L2, MCM4, MCTP2, MED12L, MFHAS1, MIB1, MIDEAS, MRGBP, MRPL14, MRTFA,
MTRF1, MUC3A, MUC5AC, MYC, MYO18A, MYO1D, NAIP, NAV3, NCOA3, NCOR1, NCOR2, NFIL3, NOMO2, NPC1L1, NPR1, NPTX2, NRDC, NUP98, OBSCN, ONECUT1, OPHN1, OTUD4, PADI2, PALD1, PCBP2,
PDHA2, PDLIM4, PDS5B, PFDN2, PGD, PHF20, PHF6, PITX2, PKM, PLA2G4A, PLEKHH1, PLOD2, PML, POLG, POLR3A, POP4, PPA2, PPIP5K2, PPP2R3B, PREX2, PRG4, PRKAR1B, PRRC2A, PSMA3, PSMC1,
PSMD2, PTBP1, QPCTL, RAB11FIP5, RAD50, RAG1, RALGAPA1, RBFA, RBFOX2, RBL2, RBM10, RBM39, RFX7, RIMS2, RPL26L1, RPP30, RPRD2, RPS16, RPS2, RPS21, RPS27L, RRM1, RRP1B, RUNX1, RUNX2,
SACS, SAMD9L, SBNO2, SDF4, SDHA, SEC11C, SERPINH1, SETX, SGO2, SH3RF1, SHANK2, SHE, SIPA1L3, SLC25A10, SMARCA5, SMC6, SMTN, SMYD4, SNRPD2, SNRPF, SNX19, SPATA31H1, SQOR, SRC, ST6GALNAC6,
SUCLG1, SUCLG2, SYNE1, TAF1, TAF2, TBL2, TDG, TENM2, TEX2, TMEM131L, TMPRSS11A, TNFRSF18, TNPO1, TNR, TNS2, TPH1, TPP1, TRABD2A, TRAK1, TRAP1, TRPM1, TRRAP, TUBA4A, TUBB3, TUBB6,
TUFM, TXN, UBA1, UBA52, UBC, UBTF, UQCRFS1, USP10, USP36, USP48, WDFY3, WIPF1, XKRX, XYLT1, YAF2, ZBTB18, ZBTB40, ZC3H18, ZC3H7B, ZFHX3, ZNF106, ZNF354B, ZNF541, ZNF586, ZNF703,
ZNF740, ZZEF1

Link: http://www.ncbi.nlm.nih.gov/gene/55771
